red-green color blindness
Rattus norvegicus, Rat Genome Database disease ontology annotations

Identifier: DOID:13909
Synonyms: CBD; DCB; deutan colorblindness; deutan defect; DEUTERANOMALY; deuteranopia
Parent terms: is a color blindness
Evidence codes: ISO sequence orthology

Genes annotated directly (1):
- Opn1mw (opsin 1, medium wave sensitive): ISO from ClinVar; ISO from OMIM
